Organism: Danio rerio
Source: Alliance of Genome Resources curated wild-type expression
Aspect: zebrafish anatomy

Genes expressed here (5):
- cga (glycoprotein hormones, alpha polypeptide): (Hatching:Long-pec, RNA in situ) PMID:16481349
- drd2a (dopamine receptor D2a): (Adult, RNA in situ) PMID:23295741
- drd2b (dopamine receptor D2b): (Adult, RNA in situ) PMID:23295741
- drd2l (dopamine receptor D2 like): (Adult, RNA in situ) PMID:23295741
- lhb: (Adult, RNA in situ) PMID:27113852

Structure: luteinizing hormone secreting cell
Cell that secretes luteinizing hormone.
Identifier: ZFA:0009203
Synonyms: delta basophila; gonadotrope
Parent terms: is a anatomical entity; is a peptide hormone secreting cell; part of proximal pars anterior
